nuclear division
Aspergillus nidulans FGSC A4, Gene Ontology annotations

The division of a cell nucleus into two nuclei, with DNA and other nuclear contents distributed between the daughter nuclei.

Identifier: GO:0000280
Parent terms: is a organelle fission
Child terms with annotated genes: meiotic nuclear division (35); mitotic nuclear division (47)
Aspect: biological process
Evidence codes: IBA biological aspect of ancestor; IEA electronic annotation; IMP mutant phenotype

Genes annotated directly (5):
- ANIA_05082 (uncharacterized protein): involved in, IBA
- ANIA_10627 (tubulin alpha chain): involved in, IBA
- bimB: involved in, IEA
- tubA: involved in, IBA | acts upstream of or within, IMP PMID:1672037
- tubB: involved in, IBA

Further genes annotated to more specific terms (73):
- stu1
- ANIA_04265 (condensin subunit BRN1)
- ANIA_05514 (putative DEAD/DEAH box DNA helicase (Mer3))
- ANIA_10677 (DNA-dependent ATPase RAD54)
- ANIA_01237 (recombinase RAD51)
- ANIA_05403 (uncharacterized protein)
- ANIA_05899 (condensin subunit SMC2)
- ANIA_09435 (uncharacterized protein)
- ANIA_01843 (putative GAJ protein)
- mipA
- ANIA_04961 (DASH complex subunit DUO1)
- ANIA_02973 (DEAD/DEAH box helicase)
- skpA (SCF ubiquitin ligase subunit skpA)
- ANIA_00556 (MRX complex nuclease subunit)
- smc4 (condensin subunit SMC4)
- hhtA (histone H3)
- nuf2 (kinetochore-associated Ndc80 complex subunit NUF2)
- benA
- ANIA_05115 (Cupin domain protein)
- ndc80
- ANIA_04778 (aminoalcoholphosphotransferase)
- ANIA_03619 (MRX complex DNA-binding subunit)
- ANIA_07048 (putative chromosome segregation protein (Pcs1))
- ANIA_04752 (uncharacterized protein)
- ANIA_05815 (aurora family serine/threonine-protein kinase)
- ANIA_08259 (putative meiosis-specific topoisomerase Spo11)
- ANIA_03450 (serine/threonine protein kinase CDC7)
- plkA (protein plkA)
- ANIA_03710 (DASH complex subunit DAM1)
- ANIA_00696 (coiled-coil domain-containing protein MAD1)
- ANIA_04804 (uncharacterized protein)
- ANIA_08713 (ssDNA endodeoxyribonuclease RAD1)
- ANIA_00326 (uncharacterized protein)
- ANIA_05873 (protein gcpB)
- bimC
- ANIA_08056 (condensin subunit YCG1)
- bimG
- ANIA_05516 (putative meiosis specific protein Hop1)
- ANIA_06728 (uncharacterized protein)
- ANIA_06600 (Mis6 domain protein)
- ANIA_02686 (DASH complex subunit DAD1)
- ANIA_02128 (putative microtubule associated protein (Ase1))
- klpA
- ANIA_04085 (protein phosphatase 2A structural subunit TPD3)
- ANIA_08719 (DASH complex subunit HSK3 family protein)
- tvp38
- ANIA_01545 (protein phosphatase 2A regulatory subunit CDC55)
- ANIA_04996 (uncharacterized protein)
- alpA (protein alpA)
- kipB (kinesin family protein kipB)
- cdcA (phosphoprotein phosphatase CDC14)
- ANIA_05406 (DNA topoisomerase 2)
- ANIA_00598 (CENP-S family protein)
- ANIA_00162 (KilA-N domain-containing protein)
- ANIA_03446 (putative TBP interacting domain protein)
- ANIA_11344 (DASH complex subunit DAD4)
- ANIA_03451 (condensin subunit YCS4)
- ANIA_06554 (histone H3 family protein)
- ANIA_10137 (WD40 repeat domain-containing protein)
- ANIA_00957 (uncharacterized protein)
- ANIA_00143 (DASH complex subunit DAD3 family protein)
- tubC
- ANIA_00960 (MIND complex subunit MTW1)
- ANIA_04612 (DASH complex subunit SPC19)
- ANIA_01928 (uncharacterized protein)
- ANIA_00253 (DNA topoisomerase 1)
- ANIA_00855 (DEAD/DEAH box helicase)
- ANIA_09092 (uncharacterized protein)
- mus81
- ANIA_06878 (uncharacterized protein)
- ANIA_04867 (protein gcpC)
- AN1361
- ANIA_07578 (uncharacterized protein)
